Organism: Mus musculus
Source: miEAA, miRBase Cluster precursor

microRNAs (72):
- mmu-mir-297a-2
- mmu-mir-297a-3
- mmu-mir-297a-4
- mmu-mir-297b
- mmu-mir-297c
- mmu-mir-466a
- mmu-mir-466b-1
- mmu-mir-466b-2
- mmu-mir-466b-3
- mmu-mir-466b-4
- mmu-mir-466b-5
- mmu-mir-466b-6
- mmu-mir-466b-7
- mmu-mir-466b-8
- mmu-mir-466c-1
- mmu-mir-466c-2
- mmu-mir-466c-3
- mmu-mir-466d
- mmu-mir-466e
- mmu-mir-466f-1
- mmu-mir-466f-2
- mmu-mir-466f-3
- mmu-mir-466g
- mmu-mir-466h
- mmu-mir-466l
- mmu-mir-466m
- mmu-mir-466n
- mmu-mir-466o
- mmu-mir-466p
- mmu-mir-467a-1
- mmu-mir-467a-10
- mmu-mir-467a-2
- mmu-mir-467a-3
- mmu-mir-467a-4
- mmu-mir-467a-5
- mmu-mir-467a-6
- mmu-mir-467a-7
- mmu-mir-467a-8
- mmu-mir-467a-9
- mmu-mir-467b
- mmu-mir-467c
- mmu-mir-467d
- mmu-mir-467e
- mmu-mir-669a-1
- mmu-mir-669a-10
- mmu-mir-669a-11
- mmu-mir-669a-12
- mmu-mir-669a-2
- mmu-mir-669a-3
- mmu-mir-669a-4
- mmu-mir-669a-5
- mmu-mir-669a-6
- mmu-mir-669a-7
- mmu-mir-669a-8
- mmu-mir-669a-9
- mmu-mir-669b
- mmu-mir-669c
- mmu-mir-669d
- mmu-mir-669d-2
- mmu-mir-669e
- mmu-mir-669f
- mmu-mir-669g
- mmu-mir-669h
- mmu-mir-669i
- mmu-mir-669j
- mmu-mir-669k
- mmu-mir-669l
- mmu-mir-669m-1
- mmu-mir-669m-2
- mmu-mir-669o
- mmu-mir-669p-1
- mmu-mir-669p-2

microRNA set: chr2 10466663 10518279
